# decreased rate of mating behavior

Organism: Drosophila melanogaster
Source: FlyBase phenotype annotations (phenotypic class, or the anatomical structure affected)
Aspect: phenotypic class

Phenotype that is a decrease in any kind of rate (e.g. speed, frequency) of mating behavior (GO:0007617). 'mating behavior' is defined as: 'The behavioral interactions between organisms for the purpose of mating, or sexual reproduction resulting in the formation of zygotes.'.

Genes whose perturbation gives this phenotype (6):
- Or88a (Odorant receptor 88a): Or88a<1> PMID:37283550
- Obp56i (Odorant-binding protein 56i): Obp56i<Δ359> PMID:38126735
- Ance-3 (Ance-3): Ance-3<3> PMID:37283550
- CG1113 (uncharacterized protein): Fam161<N20> PMID:39255847; Fam161<N5> PMID:39255847
- lush (lush): lush<1> PMID:37283550
- Or47b (Odorant receptor 47b): Or47b<unspecified> PMID:37283550

Further genes annotated to more specific terms (4):
CG4045, CNT1, tut, w

Identifier: FBcv:0007551
Synonyms: reduced rate of mating behavior
Parent terms: is a abnormal mating behavior
Child terms with annotated genes: decreased rate of copulation (4)
